NAD+ synthase (glutamine-hydrolyzing) activity (GO:0003952)
Mus musculus, miEAA, GO Annotations indirect mature

microRNAs (6):
mmu-miR-344d-3p, mmu-miR-344e-3p, mmu-miR-3572-3p, mmu-miR-369-3p, mmu-miR-374b-5p, mmu-miR-410-3p
